# oligosaccharide metabolic process

Organism: Candidozyma auris
Source: Gene Ontology annotations
Aspect: biological process
Evidence codes: IEA electronic annotation

The chemical reactions and pathways involving oligosaccharides, molecules with between two and (about) 20 monosaccharide residues connected by glycosidic linkages.

Genes annotated directly: acts upstream of or within, IEA (4):
B9J08_001324 B9J08_003347 CJI97_001280 CJI97_003422

Further genes annotated to more specific terms (9):
- B9J08_000695
- B9J08_000775
- B9J08_001695
- B9J08_004015
- B9J08_004534
- CJI97_000696
- CJI97_000776
- CJI97_002357
- CJI97_002534

Identifier: GO:0009311
Synonyms: oligosaccharide metabolism
Parent terms: is a carbohydrate metabolic process
Child terms with annotated genes: disaccharide metabolic process (9); oligosaccharide biosynthetic process (3); oligosaccharide catabolic process (3)
